Set: influenza
Species: Homo sapiens
Database: Harmonizome dataset DISEASES Text-mining Gene-Disease Association Evidence Scores
Description: A viral infectious disease that results_in infection, located_in respiratory tract, has_material_basis_in Influenzavirus A, has_material_basis_in Influenzavirus B, or has_material_basis_in Influenzavirus C, which are transmitted_by droplet spread of oronasal secretions during coughing, sneezing, or talking from an infected person. It is a highly contagious disease that affects birds and mammals and has_symptom chills, has_symptom fever, has_symptom sore throat, has_symptom runny nose, has_symptom muscle pains, has_symptom severe headache, has_symptom cough, and has_symptom weakness. (Human Disease Ontology, DOID_8469)
Set type: disease
Association: gene-disease associations from automated text-mining of biomedical literature
Measurement: association by text-mining

Genes (531):
HAS1, CD4, CD79A, LGALS7, MX1, RIGI, HLA-B, DHX9, HLA-A, TLR7, TLR3, PBRM1, NAV2, CPSF4, CXCL10, MX2, IFNA1, SFTPD, FURIN, ERVW-1, NCR1, GZMB, IFITM3, TNF, CA4,
TLR5, IRF3, GRSF1, CRP, CPSF3, NAV3, BATF2, CPSF1, IL6, IL2, IFNA17, CD27, CXCL3, POLI, SLC5A5, NHS, PRF1, MAVS, TMPRSS2, CD86, MLANA, IRF7, CD80, CD69, CCR7,
CCL3, ZNF17, TSPO, BCO1, MYD88, RALGAPA1, NAV1, LAMP1, CCL2, TMPRSS11D, NXF1, CCL5, CD40, TNFSF9, TLR2, CD40LG, TLR8, IGHV1-69, F2, TLR9, CSF2, XPO1, CANX, H1-1, HCRT,
IL1B, HDAC11, TTC24, NUP35, RNASET2, IL10, ISG15, CXCL9, FAM157A, CBY2, WDR33, MAGEA3, IFNL1, TRIM25, ALB, RNF135, GP2, TLR4, THUMPD1, KLK11, IFIT5, HLA-C, PMEL, KRT36, TYR,
ST6GAL1, NEU4, TRAFD1, OASL, WRAP73, ITGAE, STAT1, PIK3R2, RANBP2, IL7R, IFIT2, CD276, HADH, OAS1, NLRP3, TNFRSF1A, TMPRSS4, BST2, KIR2DL2, VPS4A, IFNAR1, NELFCD, CCR5, BORA, TXNDC17,
CD19, SSC5D, CD70, STAU1, CD83, CALR, BIN3, IGHV3-30, KLRG1, B2M, IFNL2, SLC50A1, IFNB1, RPL10AP3, HLA-DRB1, FOXP3, FASLG, GYPE, MTCH2, PIGR, RNASEH2A, CD209, CD200, AICDA, PCSK6,
CARD17P, RGPD3, B3GNT3, LAG3, AKAP13, IFIT1, WAPL, CPA1, TF, KPNA1, ERAS, IL4, TRAC, PRPF18, ATP6V0D1, CCL4, CCR2, MBP, PER1, NEU2, TBX21, PPP6R1, PPP6R3, CD200R1, CXCR3,
THY1, CXCL8, PCSK7, OLAH, DMBT1, JUN, GOT1, DHDH, ZHX2, MRC1, TTK, RPS19BP1, DYNLRB1, CRLF2, NPTN, SLC10A3, ACTB, FAM131C, HMGB1, IDO1, LYZ, MRAP, TIPARP, GOT2, TMPRSS13,
CXCL11, LRRC3, LRRFIP1, HAL, B3GAT1, SIAE, ACTG1, PIK3C2A, HVCN1, BIN2, TNFSF10, IFITM1, BATF3, RNASEL, SUPT20H, ATP6AP1, ITGAM, LTF, IVNS1ABP, IPPK, TNFRSF1B, IFNG, GPANK1, USP47, SEPTIN2,
NCBP2, OSCAR, VPS28, MB, MOGS, ACKR1, CSF2RA, SOCS3, SON, CD38, DRC4, CLEC4A, ACE, ICAM1, RNASE1, INS, CNTNAP3, ADAMTS2, IL1A, RPL18, UTY, OTC, AMPD2, SERPINA5, CD44,
IL17C, AGA, OPRK1, RAB8A, PSMB9, LBR, MARCHF2, CASP3, CDV3, CES1, DDX19B, CD2, AGPS, NPW, RENBP, IFNAR2, MNT, KAZN, CCL13, C5AR1, PCP2, CXCL2, CD1D, NBEAL1, GHRHR,
SOCS4, MAGEA6, GML, NDUFS2, SOD2, TGOLN2, FKBP11, IL32, F2RL1, STAT2, HCFC1, MGAM, OR13J1, TPP2, CDR2, TBATA, MUC5B, HLA-DMA, C11orf40, IL7, GPX8, HLA-DRB4, LANCL2, CCL19, PIN1,
FICD, KLRK1, LRRFIP2, NAGS, HSPA4, CLIP1, OR10K1, GBP3, CXCL1, P2RY11, PPAN-P2RY11, TMPRSS11E, PMAIP1, KLRC1, RNF19B, IFI30, GTPBP6, INTS9, TRHR, VPS13D, CXCR5, DPT, ZC3HAV1, HPR, GRAP2,
PTAFR, GYPC, CDR1, EXOC6, C1orf174, GZMK, BCOR, ROBO4, GADD45G, CD58, PLG, RPL10A, HLA-DRB5, ANXA2, RPAIN, COX6A1, CTSW, CA1, SLC30A2, TSLP, CLEC4M, HLA-G, DECR1, TLR1, MBTPS1,
TXLNG, NPPB, OR13F1, INVS, MPO, MCM8, CR1, MAP6, FERD3L, COX6CP4, FBXO17, SCNN1D, OR10T2, TCHH, HP, PELO, KLK3, C1R, CDK1, HLA-E, NDUFS7, CASP8, ACE2, RPL22, NMI,
FCGRT, CCL21, SHPK, CCL1, CAT, TENT5D, DNAH8, GRN, AKT1, SAA2, S1PR1, SPAG9, GLB1, NDUFS4, CST2, IL5, ACAA1, ADM2, TARBP2, UBA1, RNGTT, ARHGEF16, SKAP2, ISG20, NOTO,
CP, F3, MAPK10, PSG2, STAG2, LARS1, OR4F29, ARPP21, ST3GAL2, EIF2S1, PPIE, MPIG6B, IFNA6, KRT37, IFRD1, NEU3, GOT1L1, IFI35, RNASEH1, NCAM1, ATOX1, CCL4L2, ATP2C1, ATP5MC1, KLHL27,
CLEC4C, PRRC2A, HNRNPUL1, SRSF7, LYPLA1, GZMA, CCL4L1, IFI27, APOL2, NBPF10, CLK1, SAG, GSTK1, GYPA, ABO, ZNF675, RAG2, MYO9A, KIR3DL1, IRF1, SGMS1, OR10K2, MID2, GUK1, CCL11,
IFIH1, BLOC1S5, EOMES, MBD1, ERBB2, CXCR6, TNFSF13B, GET4, ENGASE, GPX1, DTNBP1, SFTPC, MYO1G, MDK, SIVA1, PTBP2, DDX17, ACAP3, SOD1, TREH, ZC3HC1, ST3GAL4, PTBP1, CBARP, PIGY,
PLP2, HNRNPF, NFATC4, ADH6, TRIM33, CATSPER1, HNRNPM, CRK, LRRC25, OR10R2, GIT1, ST3GAL3, WARS1, ALDH1A1, ELOVL2, CDIPT, DUT, HOXB8, RP9, HSPB1, SARS1, ACKR5, CSNK2B, PDCD10, HNRNPC,
PTMS, SHKBP1, SRSF3, ADO, DNAJC5, PI3, GP5, APCS, ILF3, USP18, TLR10, QPCT, CYFIP2, CD1C, SHB, ADNP, PAF1, MIR15B, PINX1, NCF1C, RET, MASP1, FLAD1, RD3, ARF6,
XAF1, PLEKHM3, CRKL, TNFRSF4, NCF1, ADH5
